# primary ciliary dyskinesia 19

Organism: Drosophila melanogaster
Source: Alliance of Genome Resources disease annotations
Evidence codes: IEA electronic annotation

A primary ciliary dyskinesia that is characterized by autosomal recessive inheritance with outer and inner dynein arm defect, chronic sinopulmonary infections, asthenospermia, and immotile cilia and has material basis in homozygous mutation in the LRRC6 gene on chromosome 8q24.

Associated genes (1):
- tilB (touch insensitive larva B): implicated via orthology, IEA based on DNAAF11 (Hsa), Dnaaf11 (Mmu)

Identifier: DOID:0110608
Synonyms: CILD19; DNAAF11-RELATED CONDITION; primary ciliary dyskinesia 19 with or without situs inversus
Parent terms: is a primary ciliary dyskinesia
